Organism: Danio rerio
Source: Gene Ontology annotations
Aspect: biological process
Evidence codes: ISS sequence or structural similarity

Genes annotated directly (1):
- mfsd1 (major facilitator superfamily domain containing 1): involved in, ISS

GO term: dipeptide transmembrane transport from lysosomal lumen to cytosol
The directed movement of dipeptide from the lysosomal lumen across the lysosomal membrane and into the cytosol.
Identifier: GO:0141204
Synonyms: dipeptide export from lysosomal lumen; dipeptide export from lysosome; transmembrane dipeptide transport from lysosomal lumen to cytosol
Parent terms: is a peptide transport; is a transmembrane transport from lysosomal lumen to cytosol
